Ellis-Van Creveld syndrome
Rattus norvegicus, Rat Genome Database disease ontology annotations

A syndrome characterized by short limbs, short ribs, postaxial polydactyly, dysplastic nails and teeth, and in many patients congenital cardiac defects that has material basis in homozygous or compound heterozygous mutation in either the EVC or EVC2 gene on chromosome 4p16.2.

Identifier: DOID:12714
Synonyms: Chondroectodermal Dysplasia; chondroectodermal dysplasias; Ellis-Van Creveld dysplasia; EVC; mesoectodermal dysplasia; mesoectodermal dysplasias
Parent terms: is a autosomal recessive disease; is a ectodermal dysplasia; is a osteochondrodysplasia
Child terms with annotated genes: asphyxiating thoracic dystrophy 1 (8)
Evidence codes: ISO sequence orthology; ISS sequence or structural similarity

Genes annotated directly (4):
- Wdr35 (WD repeat domain 35): ISO from ClinVar PMID:25741868; ISO PMID:25908617
- Evc2 (EvC ciliary complex subunit 2): ISO from CTD; ISO from OMIM; ISO from ClinVar PMID:12468274; 1 more | susceptibility, ISO PMID:12571802
- Ift54 (intraflagellar transport 54): ISO from ClinVar PMID:25741868
- Evc (EvC ciliary complex subunit 1): ISO from CTD; ISO from OMIM; ISO from ClinVar PMID:10700184; 4 more

Further genes annotated to more specific terms (7):
- C2cd3 (C2 domain containing 3 centriole elongation regulator)
- Dync2h1 (dynein cytoplasmic 2 heavy chain 1)
- Dync2li1 (dynein cytoplasmic 2 light intermediate chain 1)
- Ift140 (intraflagellar transport 140)
- Ift172 (intraflagellar transport 172)
- Nek1 (NIMA-related kinase 1)
- Ttc21b (tetratricopeptide repeat domain 21B)
